GO term: L-asparagine catabolic process
Species: Aspergillus nidulans FGSC A4
Database: Gene Ontology annotations
Description: The chemical reactions and pathways resulting in the breakdown of L-asparagine.
Identifier: GO:0006530
Synonyms: asparagine breakdown; asparagine catabolism; asparagine degradation
Parent terms: is a amino acid catabolic process; is a proteinogenic amino acid catabolic process
Aspect: biological process
Evidence codes: IBA biological aspect of ancestor

Genes annotated directly (1):
- ANIA_00300 (asparaginase ahrA): involved in, IBA
